Therapeutic Target Database, clinical trial target

Drugs by highest clinical status
Phase 2: MGCD290

Function: Responsible for the deacetylation of lysine residues on the N-terminal part of the core histones (H2A, H2B, H3 and H4). It is apparently involved in transcriptional activation.
EC number: EC 3.5.1.98
Gene: Fung HOS2
Target: Fungal Probable histone deacetylase HOS2 (Fung HOS2)
